GO term: positive regulation of complement activation
Species: Mus musculus
Database: Gene Ontology annotations
Description: Any process that activates or increases the frequency, rate or extent of complement activation.
Identifier: GO:0045917
Synonyms: positive regulation of complement cascade; up regulation of complement activation; up-regulation of complement activation; upregulation of complement activation
Parent terms: is a positive regulation of immune effector process; is a positive regulation of humoral immune response; is a regulation of complement activation
Regulates: positively regulates complement activation
Child terms with annotated genes: positive regulation of activation of membrane attack complex (2); positive regulation of complement activation, alternative pathway (2); positive regulation of complement activation, classical pathway (1)
Aspect: biological process
Evidence codes: IEA electronic annotation; IMP mutant phenotype; ISO sequence orthology

Genes annotated directly (4):
- C6 (complement component 6): involved in, IMP PMID:15611275
- Il1b (interleukin 1 beta): involved in, IEA; ISO
- Mbl2 (mannose-binding lectin (protein C) 2): involved in, ISO; IEA
- Phb1 (prohibitin 1): involved in, IEA; ISO

Further genes annotated to more specific terms (3):
C3, Cfp, Trem2
